# protein lipoylation

Organism: Xenopus laevis
Source: Gene Ontology annotations
Aspect: biological process
Evidence codes: IEA electronic annotation

The lipoylation of peptidyl-lysine to form peptidyl-N6-lipoyl-L-lysine.

Genes annotated directly (3):
- lias.S (lipoic acid synthetase S homeolog): acts upstream of or within, IEA
- lipt1.L (lipoyltransferase 1 L homeolog): acts upstream of or within, IEA
- lipt2.S (lipoyl(octanoyl) transferase 2 S homeolog): acts upstream of or within, IEA

Identifier: GO:0009249
Synonyms: peptidyl-lysine lipoylation; protein-lipoic acid cofactor linkage
Parent terms: is a peptidyl-lysine modification; is a protein maturation
